# membrane raft

Organism: Homo sapiens
Source: Gene Ontology annotations
Aspect: cellular component
Evidence codes: EXP inferred from experiment; IBA biological aspect of ancestor; IDA direct assay; IEA electronic annotation; IMP mutant phenotype; ISS sequence or structural similarity; NAS non-traceable author statement; TAS traceable author statement

Any of the small (10-200 nm), heterogeneous, highly dynamic, sterol- and sphingolipid-enriched membrane domains that compartmentalize cellular processes. Small rafts can sometimes be stabilized to form larger platforms through protein-protein and protein-lipid interactions.

Genes annotated directly (150):
- ABCA1 (ATP binding cassette subfamily A member 1): located in, IDA (part of macrophage) PMID:15469992
- ABCB4 (ATP binding cassette subfamily B member 4): located in, EXP PMID:23468132; IEA
- ABCG2 (ATP binding cassette subfamily G member 2 (JR blood group)): located in, IDA PMID:28623970
- ACE2 (angiotensin converting enzyme 2): located in, TAS PMID:18279660
- ADAM17 (ADAM metallopeptidase domain 17): located in, IDA PMID:17010968; IDA PMID:17786981
- ADGRG1 (adhesion G protein-coupled receptor G1): located in, EXP PMID:24949629; IEA
- AHNAK (AHNAK nucleoprotein): colocalizes with, IDA PMID:14699089
- AKAP5 (A-kinase anchoring protein 5): located in, IMP PMID:21771783
- ANGPT1 (angiopoietin 1): located in, IDA PMID:19615361
- ANXA2 (annexin A2): colocalizes with, IDA PMID:14699089
- APP (amyloid beta precursor protein): is active in, IBA | located in, IDA PMID:24499793
- ARID3A (AT-rich interaction domain 3A): located in, IDA PMID:21955986
- ARID3C (AT-rich interaction domain 3C): located in, IDA PMID:21955986
- ASAH2 (N-acylsphingosine amidohydrolase 2): colocalizes with, ISS | located in, ISS; IEA
- ATP1A1 (ATPase Na+/K+ transporting subunit alpha 1): located in, ISS (part of sperm)
- ATP1A4 (ATPase Na+/K+ transporting subunit alpha 4): located in, ISS (part of sperm)
- ATP2B4 (ATPase plasma membrane Ca2+ transporting 4): located in, IDA (part of cerebellar granule cell) PMID:23549614
- BCL10 (BCL10 immune signaling adaptor): located in, EXP PMID:17287217; IEA
- BTK (Bruton tyrosine kinase): located in, IDA PMID:15046600; ISS; IEA
- CAPN2 (calpain 2): colocalizes with, IDA (part of T cell; part of plasma membrane) PMID:12150984 | located in, IDA PMID:14559243
- CARD11 (caspase recruitment domain family member 11): located in, IDA PMID:12154360; IDA PMID:17287217; IEA
- CAV1 (caveolin 1): located in, IDA PMID:11294831; IDA PMID:14559243; IDA PMID:17010968; IDA PMID:21382479; 6 more
- CAV2 (caveolin 2): located in, IDA PMID:11294831
- CAV3 (caveolin 3): located in, ISS (part of cell of skeletal muscle); IEA
- CAVIN1 (caveolae associated protein 1): located in, IDA (part of endothelial cell of umbilical vein) PMID:25204797
- CAVIN2 (caveolae associated protein 2): located in, IDA (part of endothelial cell of umbilical vein) PMID:25204797
- CD14 (CD14 molecule): is active in, IBA | located in, IDA PMID:16880211; IEA
- CD177 (CD177 molecule): located in, EXP PMID:21193407; IEA
- CD1A (CD1a molecule): located in, EXP PMID:18178838; IEA
- CD209 (CD209 molecule): located in, EXP PMID:14709546; IEA
- CD226 (CD226 molecule): located in, TAS PMID:16831868
- CD24 (CD24 molecule): is active in, IBA | located in, IDA PMID:11313396; IEA
- CD244 (CD244 molecule): is active in, IDA PMID:12515815 | located in, EXP PMID:11034353; IEA
- CD36 (CD36 molecule (CD36 blood group)): located in, IDA PMID:16880211; IEA
- CD4 (CD4 molecule): is active in, IBA | located in, IDA PMID:9168119; IEA
- CD44 (CD44 molecule (IN blood group)): is active in, IDA PMID:16945930
- CD48 (CD48 molecule): is active in, IDA PMID:12007789 | located in, IDA PMID:11313396; IEA
- CD55 (CD55 molecule (Cromer blood group)): located in, IDA PMID:11313396
- CHP1 (calcineurin like EF-hand protein 1): is active in, IEA
- CLIP3 (CAP-Gly domain containing linker protein 3): located in, IDA PMID:15262990
- CLN3 (CLN3 lysosomal/endosomal transmembrane protein, battenin): located in, IDA PMID:15240864; IMP PMID:23840424; IEA
- CLN6 (CLN6 transmembrane ER protein): is active in, IBA | located in, IDA PMID:17237713
- CNR1 (cannabinoid receptor 1): located in, EXP PMID:21895628; IEA
- CRIPTO (cripto, EGF-CFC family member): located in, IDA PMID:17720976
- CTSD (cathepsin D): located in, IDA (part of endothelial cell of umbilical vein) PMID:25204797
- CXADR (CXADR cell adhesion molecule): located in, IDA PMID:17675666
- DMD (dystrophin): located in, TAS PMID:22105192; ISS; IEA
- DPP4 (dipeptidyl peptidase 4): located in, EXP PMID:17287217; IEA
- EFNB1 (ephrin B1): located in, EXP PMID:10197531; IEA
- EGFR (epidermal growth factor receptor): located in, IDA PMID:12009895; ISS (part of sperm)
- ERLIN1 (ER lipid raft associated 1): located in, NAS PMID:34572057
- ERLIN2 (ER lipid raft associated 2): located in, IDA (part of endothelial cell of umbilical vein) PMID:25204797; NAS PMID:34572057
- FAIM2 (Fas apoptotic inhibitory molecule 2): located in, IDA PMID:17635665; IEA
- FAS (Fas cell surface death receptor): is active in, IBA | located in, IDA PMID:21382479; EXP PMID:25301068; IEA
- FLOT1 (flotillin 1): located in, IDA PMID:15469992; IDA PMID:25893292; IEA
- FURIN (furin, paired basic amino acid cleaving enzyme): located in, IDA PMID:17010968
- FYB2 (FYN binding protein 2): located in, IDA PMID:27335501; IEA
- FYN (FYN proto-oncogene, Src family tyrosine kinase): colocalizes with, IDA (part of T cell; part of plasma membrane) PMID:12150984 | is active in, IDA PMID:12218089 | located in, IMP PMID:23386614; TAS PMID:28386764; ISS (part of oligodendrocyte); IEA
- GHSR (growth hormone secretagogue receptor): located in, IDA (part of T cell) PMID:15232612
- GP6 (glycoprotein VI platelet): is active in, IDA (part of platelet) PMID:31145836
- GPC1 (glypican 1): colocalizes with, IDA PMID:12732622 | located in, ISS; IEA
- GPRC5B (G protein-coupled receptor class C group 5 member B): located in, IDA PMID:23169819; IEA
- HYAL2 (hyaluronidase 2): is active in, IDA PMID:15090545 | located in, IDA PMID:21740893; IEA
- ICAM1 (intercellular adhesion molecule 1): colocalizes with, IEA
- IKBKB (inhibitor of nuclear factor kappa B kinase subunit beta): located in, EXP PMID:17287217; IEA
- IL6ST (interleukin 6 cytokine family signal transducer): is active in, IDA (part of platelet) PMID:31145836
- ITGAL (integrin subunit alpha L): located in, EXP PMID:15684041; IEA
- ITGAM (integrin subunit alpha M): located in, EXP PMID:21193407; IEA
- ITGB1 (integrin subunit beta 1): located in, IDA PMID:14559243
- ITGB2 (integrin subunit beta 2): located in, EXP PMID:21193407; IEA
- KCNA5 (potassium voltage-gated channel subfamily A member 5): located in, IDA PMID:18218624
- KCNE1 (potassium voltage-gated channel subfamily E regulatory subunit 1): located in, EXP PMID:20533308; IEA
- KCNE3 (potassium voltage-gated channel subfamily E regulatory subunit 3): located in, IDA PMID:20533308; IEA
- KCNQ1 (potassium voltage-gated channel subfamily Q member 1): located in, IDA PMID:20533308; IDA PMID:24855057; IEA
- KDR (kinase insert domain receptor): located in, IDA PMID:23262137
- LAMTOR1 (late endosomal/lysosomal adaptor, MAPK and MTOR activator 1): located in, IEA; ISS
- LAT (linker for activation of T cells): located in, TAS PMID:12496963; TAS PMID:14722116
- LAT2 (linker for activation of T cells family member 2): located in, IDA PMID:12486104; IDA PMID:12514734
- LCK (LCK proto-oncogene, Src family tyrosine kinase): located in, IDA (part of T cell) PMID:12150984; IDA PMID:12732664
- LDHB (lactate dehydrogenase B): located in, IDA (part of endothelial cell of umbilical vein) PMID:25204797
- LRP6 (LDL receptor related protein 6): located in, EXP PMID:23987510; IEA
- LYN (LYN proto-oncogene, Src family tyrosine kinase): located in, IDA PMID:11313396; ISS (part of oligodendrocyte); IEA
- MAL (mal, T cell differentiation protein (MAL blood group)): is active in, IEA | located in, IDA PMID:12153479; IDA (part of epithelial cell) PMID:23264465
- MAL2 (mal, T cell differentiation protein 2): located in, IDA (part of epithelial cell) PMID:23264465
- MALL (mal, T cell differentiation protein like): located in, IDA PMID:11294831
- MAPT (microtubule associated protein tau): located in, ISS (part of oligodendrocyte)
- MME (membrane metalloendopeptidase): located in, IDA (part of neuron) PMID:15100223; IDA PMID:22183801
- MYADM (myeloid associated differentiation marker): located in, IDA PMID:21325632; IDA (part of epithelial cell; part of endothelium) PMID:23264465
- MYO1C (myosin IC): located in, IDA PMID:23262137
- NPHS2 (NPHS2 stomatin family member, podocin): located in, IDA PMID:17675666
- NTSR1 (neurotensin receptor 1): located in, IDA PMID:21725197; IEA
- ORAI1 (ORAI calcium release-activated calcium modulator 1): located in, IDA PMID:22494970
- P2RX1 (purinergic receptor P2X 1): located in, IDA PMID:20699225
- PAG1 (phosphoprotein membrane anchor with glycosphingolipid microdomains 1): is active in, IBA | located in, IDA PMID:10790433; IEA
- PDPN (podoplanin): located in, IDA PMID:21376833; IEA
- PECAM1 (platelet and endothelial cell adhesion molecule 1): located in, EXP PMID:17139370; EXP PMID:22496122; IEA
- PGK1 (phosphoglycerate kinase 1): located in, IDA (part of endothelial cell of umbilical vein) PMID:25204797
- PI4K2A (phosphatidylinositol 4-kinase type 2 alpha): located in, IDA PMID:11279162; IEA
- PIKFYVE (phosphoinositide kinase, FYVE-type zinc finger containing): located in, IDA PMID:15046600
- PLPP1 (phospholipid phosphatase 1): located in, IDA PMID:17005594; IEA
- PLPP3 (phospholipid phosphatase 3): located in, IDA PMID:17005594; IEA
- PLSCR1 (phospholipid scramblase 1): located in, IDA PMID:12009895
- PPP2CA (protein phosphatase 2 catalytic subunit alpha): located in, IDA PMID:16258073
- PPP2R1B (protein phosphatase 2 scaffold subunit Abeta): located in, IDA PMID:21172653
- PPT1 (palmitoyl-protein thioesterase 1): located in, IDA PMID:15929065
- PRNP (prion protein (Kanno blood group)): is active in, IBA | located in, IDA PMID:16254249; IMP PMID:23386614; ISS; IEA
- PROM2 (prominin 2): colocalizes with, ISS PMID:12514187
- PRTN3 (proteinase 3): located in, EXP PMID:21193407; IEA
- PSEN1 (presenilin 1): located in, IDA PMID:20299451
- PTPRC (protein tyrosine phosphatase receptor type C): located in, ISS (part of T cell; part of plasma membrane); ISS; IEA
- RAP2B (RAP2B, member of RAS oncogene family): located in, IMP (part of platelet) PMID:18582561
- RFTN1 (raftlin, lipid raft linker 1): located in, IDA PMID:12805216; IDA PMID:21955986; IEA
- RIT2 (Ras like without CAAX 2): located in, IDA PMID:21957239
- RTN4R (reticulon 4 receptor): located in, EXP PMID:12694398; ISS; IEA
- RTN4RL1 (reticulon 4 receptor like 1): located in, EXP PMID:12694398; IEA
- RTN4RL2 (reticulon 4 receptor like 2): located in, EXP PMID:12694398; ISS; IEA
- S100A10 (S100 calcium binding protein A10): colocalizes with, IDA PMID:14699089
- SDCBP (syndecan binding protein): located in, IDA PMID:25893292; IEA
- SELE (selectin E): located in, IDA PMID:18029551
- SERPINH1 (serpin family H member 1): located in, IDA (part of endothelial cell of umbilical vein) PMID:25204797
- SLC1A2 (solute carrier family 1 member 2): located in, IDA (part of astrocyte) PMID:20193040; IDA (part of frontal cortex) PMID:20193040; IEA; ISS (part of forebrain) PMID:20193040
- SLC39A6 (solute carrier family 39 member 6): located in, IDA PMID:34394081; IEA
- SLC6A3 (solute carrier family 6 member 3): located in, IDA PMID:21957239
- SLC6A4 (solute carrier family 6 member 4): located in, IDA PMID:16870614
- SLC9A1 (solute carrier family 9 member A1): is active in, IDA PMID:15090545 | located in, IDA PMID:22688515
- SMURF2 (SMAD specific E3 ubiquitin protein ligase 2): located in, EXP PMID:12717440; IEA
- SRC (SRC proto-oncogene, non-receptor tyrosine kinase): located in, ISS (part of sperm)
- STOM (stomatin): located in, IDA PMID:12130500; EXP PMID:23219802; IEA
- STOML1 (stomatin like 1): located in, EXP PMID:19696025; IEA
- STOML2 (stomatin like 2): located in, IDA PMID:18641330; IEA
- STX12 (syntaxin 12): located in, IDA PMID:15469992
- SULF1 (sulfatase 1): located in, IDA PMID:19520866
- SYNJ2 (synaptojanin 2): located in, EXP PMID:11084340
- TAOK3 (TAO kinase 3): located in, EXP PMID:30373850; IEA
- TEK (TEK receptor tyrosine kinase): located in, IDA PMID:19615361
- TGFBR1 (transforming growth factor beta receptor 1): located in, IDA PMID:25893292; IEA
- TGFBR2 (transforming growth factor beta receptor 2): located in, IDA PMID:25893292; IEA
- THY1 (Thy-1 cell surface antigen): is active in, IBA | located in, NAS PMID:15093746; IEA
- TLR1 (toll like receptor 1): located in, IDA PMID:16880211; IEA
- TLR2 (toll like receptor 2): located in, IDA PMID:16880211; IEA
- TLR6 (toll like receptor 6): located in, IDA PMID:16880211; IEA
- TNF (tumor necrosis factor): located in, IDA PMID:17010968; IEA
- TNFRSF10A (TNF receptor superfamily member 10a): located in, IDA PMID:19090789; EXP PMID:22240897; IEA
- TNFRSF1A (TNF receptor superfamily member 1A): is active in, IBA | located in, IDA PMID:17010968; IEA
- TNFRSF1B (TNF receptor superfamily member 1B): located in, IDA PMID:17010968; IEA
- TPP1 (tripeptidyl peptidase 1): located in, IDA PMID:17237713
- VCL (vinculin): located in, IDA (part of endothelial cell of umbilical vein) PMID:25204797
- VDAC1 (voltage dependent anion channel 1): located in, EXP PMID:25168729; IEA
- VDAC2 (voltage dependent anion channel 2): located in, IDA (part of endothelial cell of umbilical vein) PMID:25204797
- ZAP70 (zeta chain of T cell receptor associated protein kinase 70): colocalizes with, IDA (part of T cell; part of plasma membrane) PMID:12150984

Genes annotated directly: located in, IEA (34):
RHOQ, ATP5F1A, HK1, SLC2A1, HCK, PODXL, TRAF2, EMP2, TUBB, EPHB1, SGCA, TRABD2B, SLC1A1, TRPC4, OLR1, TRABD2A, LRRK2, DLG1, TNR, HPSE, BST2, ENO2, PLLP, DAG1, GDPD5,
NPC1, RAB5A, MAG, SLC2A4, EFHD2, KIRREL1, S1PR1, FLOT2, STOML3

Genes annotated directly: located in, ISS; IEA (29):
ADCY1 ADCY8 ARC BAALC BACE1 CD19 CD79A DLL1 EEIG1 GAB2 GLIPR1L1 GP2 GPM6B INPP5D JAK2 LY6K LYPD6 MLC1 NOS1 PARK7 PLCG2 RGMB SHH STAC2 TEX101
TNFRSF11A TRPM8 UNC5A UNC5B

Genes annotated directly: located in, ISS (5):
GJA1, SORBS1, ANXA13, ADCY2, ITLN1

Genes annotated directly: is active in, IBA (5):
CBL, CBLB, CBLC, DLC1, NFAM1

Shown not to apply (2):
- RAP1B (RAP1B, member of RAS oncogene family): located in, IDA PMID:18582561
- LAX1 (lymphocyte transmembrane adaptor 1): located in, IDA PMID:12359715

Complexes and other annotated entities (1):
- ERLIN1 (ER lipid raft associated 1): located in, NAS PMID:34572057

Further genes annotated to more specific terms (78):
ADCYAP1R1 ADD2 ADRA1A ADRA1B ADTRP AKAP6 ATP1A2 ATP1B1 BMPR1A BMPR2 CALHM1 CAVIN3 CAVIN4 CD8A CDH1 CDH13 CDH15 CDH2 CHRNA3 CHRNA7 CHRNB2 CORO1C CR1 CTNNA1 CTNNB1
EFNA5 EHD2 ENTPD1 EZR F2R FASLG FXYD1 GASK1A HAS2 HDAC6 HSP90AA1 HTR2A INSR IRS1 KCND2 KCNMA1 KIF18A LCP2 LIPE LRP4 LRP8 LYPD4 MAPK1 MAPK3 MS4A1
MS4A4A MYO1A MYOF NEU3 NOS1AP NOS3 PACSIN2 PLPP2 PLVAP POPDC1 PRKACA PRKAR1A PRKAR2A PTCH1 PTGIS RANGRF RECK SCARB1 SCN5A SELPLG SKAP1 SLC22A6 SMO SMPD2 SPRED1
STIM1 TFPI TREM2

Identifier: GO:0045121
Synonyms: lipid raft
Parent terms: is a membrane microdomain
Child terms with annotated genes: plasma membrane raft (123)
